multicellular organismal-level homeostasis
Canis lupus familiaris, Gene Ontology annotations

Any process involved in the maintenance of an internal steady state at the level of the multicellular organism.

Identifier: GO:0048871
Parent terms: is a multicellular organismal process; is a homeostatic process
Child terms with annotated genes: temperature homeostasis (22); tissue homeostasis (69); homeostasis of number of cells (79); anatomical structure homeostasis (69); energy homeostasis (32); multicellular organismal-level chemical homeostasis (22)
Aspect: biological process
Evidence codes: IEA electronic annotation

Genes annotated directly (2):
- PPARGC1A (PPARG coactivator 1 alpha): involved in, IEA
- POC1B (POC1 centriolar protein B): involved in, IEA

Further genes annotated to more specific terms (211):
A0A8I3P9J1 A0A8I3PIT6 ABCB10 ACACB ACP5 ADCY6 ADGRV1 AHSP ALAS1 ALAS2 ALK ALPL AMPD2 ANGPT1 ANXA1 APPL2 AQP1 AQP2 AVPR2 BBS1 BBS10 BBS12 BCAT2 BPIFA1 CARD9
CASP3 CCDC198 CCDC66 CD34 CD36 CDH23 CDHR1 CDIN1 CDK5RAP3 CEBPG CFTR CIDEA CLDN5 CLRN1 CNGB1 CNTN2 COMP CRACD CRB2 CTSH CX3CR1 CXADR CYBRD1 DLG1 DMTN
DNAJC28 DOCK10 DRAM2 EGR1 EIF4G1 EPAS1 EPO FADD FAS FLCN FLVCR1 FOXN1 FRAS1 FREM2 G6PD GAPT GATA1 GDF15 GPR15LG GPR183 GPR55 GPR82 HAMP HBA HBB
HBM HCLS1 HCRT HMGB1 HMOX1 HSPA9 IL10RA IL1A IL1B IL6 ILDR1 INAVA IRX3 JAK2 KCNQ1 KIT KLF1 KMT2E LEP LEPR LOC100855634 LOC485255 LOC609402 LPCAT3 LRRC19
LSR MAK MC5R MED1 METRNL MFHAS1 MIMS1 MIMS2 MIP MPIG6B MUC4 NAPEPLD NAPSA NEMP1 NFKBIZ NLRP6 NOD2 NOTCH1 NPHP3 NR1D1 NR1D2 NR4A3 NXNL1 NXNL2 OAS1
OCLN PASK PBLD PERP PIWIL4 PKP3 PLA2G10 PM20D1 PPARD PPARGC1B PPP2CA PPP2R3C PPRC1 PRICKLE1 PRKAA1 PROM1 PRRC1 PTK2B RACGAP1 RASAL2 RCN3 RCOR1 RP1 RP1L1 RPE65
RRP8 SCNN1A SCNN1B SCNN1G SCRIB SCT SFTPD SH2B3 SH3GL2 SIT1 SIVA1 SLC11A2 SLC1A5 SLC25A38 SLC25A4 SLC25A40 SMIM1 SORL1 SOX9 SPATA7 ST6GALNAC1 STK39 STRAP TFF1 TFF2
TFF3 TFR2 TJP1 TJP2 TJP3 TLR4 TLR9 TMPRSS6 TNFRSF11A TNFRSF13B TNFSF13 TNFSF13B TPP1 TRAF3IP2 TRPV4 TSPO2 TULP1 UBA5 UBAP2 UCN3 UCP1 UCP2 UCP3 USH1G VPS54
VSIG1 WDR37 WHRN WNK4 WWTR1 XKR8 YAP1 ZBTB7A ZBTB7B ZFPM1 ZNHIT1
